Organism: Homo sapiens
Source: miEAA, miRTarBase mature

microRNAs (18):
hsa-miR-644a hsa-miR-7847-3p hsa-miR-6770-5p hsa-miR-4434 hsa-miR-147a hsa-miR-382-3p hsa-miR-3650 hsa-miR-3974 hsa-miR-370-5p hsa-miR-3911 hsa-miR-1193 hsa-miR-574-5p hsa-miR-4516 hsa-miR-6867-5p hsa-miR-5703 hsa-miR-335-5p hsa-miR-4531 hsa-miR-493-3p

microRNA set: MAP2
